# NOTCH1-related AOS spectrum disorder

Organism: Homo sapiens
Source: GenCC gene-disease validity submissions

Genes (1):
- NOTCH1 (notch receptor 1): definitive (autosomal dominant, ClinGen) PMID:16025100 PMID:23715323

Identifier: MONDO:1060150
